microRNA set: JRK
Species: Homo sapiens
Database: miEAA, NPInter mature

microRNAs (4):
- hsa-miR-106a-3p
- hsa-miR-1306-3p
- hsa-miR-3163
- hsa-miR-649
